Disease: nuclear type mitochondrial complex I deficiency 5
Species: Xenopus laevis
Database: Alliance of Genome Resources disease annotations
Description: A nuclear type mitochondrial complex I deficiency that has material basis in homozygous or compound heterozygous mutation in the NDUFS1 gene on chromosome 2q33.3.
Identifier: DOID:0112068
Synonyms: MC1DN5; NDUFS1-related condition
Parent terms: is a autosomal recessive disease; is a nuclear type mitochondrial complex I deficiency
Evidence codes: IEA electronic annotation

Associated genes (2):
- ndufs1.L (NADH:ubiquinone oxidoreductase core subunit S1 L homeolog): implicated via orthology, IEA based on NDUFS1 (Hsa)
- ndufs1.S (NADH:ubiquinone oxidoreductase core subunit S1 S homeolog): implicated via orthology, IEA based on NDUFS1 (Hsa)
